Transcription factor: AR (androgen receptor)
Species: Homo sapiens
Database: ChEA3 tissue library, muscle
Content: genes co-expressed with the factor in samples of this tissue

Co-expressed genes (300):
SIX1, CIPC, SMARCA2, THRB, TXLNB, GHR, MYPN, LMOD3, NXPE3, BCL2, KBTBD12, ZFYVE9, SOS2, CUL4A, CACNA1S, LRRC2, CPEB3, ARHGEF6, C1orf21, ZYG11B, FEM1A, ATP1A2, DAPK2, SESN1, PRKCQ,
ZNF41, MYBPC1, RNF144B, CEP68, VSIG10, EZH1, TBX15, KAT2B, FXR1, PYGM, SATB1, CLIC5, VEZF1, MYOM2, PLA2G4C, PPM1A, KLHL27, RBFOX1, NR3C2, KIAA0408, PALMD, MYOT, PCBD2, AMPD1, ASB8,
USP13, FBXO40, DPP8, ANKRD40, SLC7A2, MTMR10, SIX4, ASB14, CALCOCO2, CASQ1, C10orf71, KLHL31, DCAF6, TAPT1, LIMCH1, FYCO1, EPM2A, CLCN4, LMOD2, KLHL33, KPNA4, PPP2R3A, ESR1, RHOBTB1, ZNF25,
CEP85, EEF2K, JPH1, ANKRD39, RPL3L, RAF1, SFMBT1, BOLL, KIF1B, NOP9, PRKAR2A, UBR3, PFKFB1, TRDN, COQ8A, SLC49A4, DTNA, PRKN, TMCC1, PPP1R3C, NR1D2, TSPYL1, COQ7, USP25, ANKRD23,
MYOZ1, ZBTB18, NEU3, ASB4, HJV, CD38, CAB39, ASB15, PKIA, TBC1D4, SGCG, CAMK2A, UBE2G1, ZBTB44, PARVB, FBXL17, UBE2D4, ASB11, CAMK2G, ZXDA, PGM1, TRIM72, UBE3B, PDLIM3, PPP1R3A,
RPS6KA3, ADCY2, NRAP, NDUFS1, PHKA1, ALDH1L1, KCNS3, NRDC, NT5C1A, RCOR3, FOXN3, NOS1, FBXO34, SAR1B, FSD2, KPNA3, FHIP1A, GPD1L, CUL5, MSS51, HLF, WWP1, PPARA, NAA30, USP38,
APPL1, DIS3L, OSBPL1A, PER3, ATP2A1, EXOC4, ZNF366, RPP14, VWA8, CACNA2D3, PTPN3, SCN4A, HOMER2, DEPTOR, CNBP, AQP4, RPUSD4, EEPD1, ZNF438, ALDH5A1, PHKG1, PFKM, PAIP2B, CLASP2, MTMR3,
LYRM7, USP24, TMEM38A, MAF, PADI2, FAN1, CCDC43, GIMAP8, ART3, CLPX, PHTF2, MYOZ3, HSDL2, HSPA2, TMLHE, BICRAL, FHL1, SRL, MTUS1, GPD1, NAA50, AKAP1, MAPT, EYA4, ITGB6,
STAT5B, DOP1B, KLF9, TTLL11, KCNJ11, ANK1, DCAF8, CASTOR3P, PHKB, KANSL3, PLCD4, MYLK2, PATJ, LRRC39, KCNA7, ACADL, PLCL1, ART1, DNAJC16, APOBEC2, BIN1, OSBPL11, SETD3, AC013461.1, MPP7,
TADA2B, GNAL, ATG14, RORC, CLCN1, C2orf68, PPP3CB, TMOD4, GPR157, SGCA, SLC36A2, PDE4DIP, SEMA6C, LONRF2, VAPB, TENT5C, RGS9BP, PYGO1, STIM1, YIPF7, GIMAP6, MYH2, SUCLG2, RYR1, FAF1,
CMYA5, DIP2C, CAND2, AGMAT, SLC2A5, OTUD7B, TRAPPC9, MBP, RNF157, ACAT1, ARMC8, FAM185A, KIF1C, ENAM, NUDT19, ATP2B2, LRRC30, TCEA3, TRMT2B, EIF4E3, F8, TSPAN7, CHRNA10, NEURL1, PHF20,
KCNJ12, ZBTB47, ZFP3, SLC9A2, TACC2, BTBD1, BKGD, TRAK1, CFL2, C22orf39, TEF, TMT1A, DGLUCY, ADHFE1, CLTCL1, ZHX3, RXRA, ETFDH, SMYD4, ANO5, SLC27A1, MID2, DDX59, TCAP, MAVS
